Organism: Danio rerio
Source: Alliance of Genome Resources disease annotations
Evidence codes: IEA electronic annotation

Associated genes (1):
- spg21 (SPG21 abhydrolase domain containing, maspardin): implicated via orthology, IEA based on SPG21 (Hsa), Spg21 (Mmu)

Disease: MAST syndrome
A hereditary spastic paraplegia associated with dementia.
Identifier: DOID:0060245
Synonyms: autosomal recessive spastic paraplegia 21; autosomal recessive spastic paraplegia type 21; hereditary spastic paraplegia 21; SPG21
Parent terms: is a dementia; is a syndrome; is a hereditary spastic paraplegia
